ZNF639 (zinc finger protein 639)
Homo sapiens, ChEA3 tissue library, retina

Content: genes co-expressed with the factor in samples of this tissue

Co-expressed genes (300):
LRRC34, RP11-327P2.7, FSD1L, TRMT11, INTS10, LARP1B, GIN1, MED6, THAP5, PCDHAC1, KIF27, PNO1, GPRIN3, GRK4, MTPAP, TATDN3, ZFAND4, TTC8, PLAAT1, MRPL50, SPAG16, ZBTB24, YAF2, TSNAX, XPO4,
RAB3GAP2, ZBTB11, MCMDC2, ASAH2B, AKAP9, EYS, SYT14, ZC3H10, UCHL5, UVRAG, SCAMP1, MYO3B, MREG, ALG10B, ZNG1A, HACE1, HSPA4, FASTKD1, PLPPR4, RIIAD1, KCNB2, CDK8, ARFGEF1, RP11-74E24.2, CARNMT1,
C1QL3, RANBP2, RP11-369K16.1, ETFBKMT, COG2, RNF183, UBE2W, WDR89, JAK2, ZNF141, GTPBP10, THEM4, ZCCHC10, SLC1A2, ST8SIA1, USP37, NPAT, TSLIG2, SLC25A33, RAB39A, TMED8, RALGAPA1P1, PEX1, GPATCH11, MTFR1,
LRRC9, PLEKHA5, TMEM244, ARL6, FAM234B, RBM27, SLC12A2, FAM185A, GKAP1, FAM163A, TSNAX-DISC1, MFSD11, LYPLA1, RP11-592H6.3, FBXO45, MXD1, AHI1, CCSER1, CACNA1S, ODR4, SESN1, KCNIP4, IGSF11, OXNAD1, C11orf71,
SCLT1, ELOVL2, UTP23, IMPG2, PIH1D2, WNT10A, EML5, AL022397.1, SPATA6, AC090625.1, CC2D2A, DNAJC12, CCDC66, DRC9, ACSL6, CEP295, LRRIQ1, PCDHA3, HSPA4L, ZNF883, GREM2, PGGT1B, SLC25A16, ZGRF1, PCCA,
GSG1, ANKRD31, NAA25, RNGTT, AMER3, RIPPLY2, PPIL6, WDR17, ATE1, RSRC1, CNOT7, NDUFS1, CWF19L2, PTENP1, ANKRD26, AUH, FSTL5, RAB28, FAM218A, RP11-50D9.4, DPY19L1P1, RP11-535M15.2, ZDHHC22, BBS5, ASCL5,
ZNF678, EPHA10, NEK4, NEUROG1, CCDC62, FMO9P, BLTP3B, TAPT1, MLH3, RSBN1L, ZDHHC21, FNTA, AGL, QRSL1, TOGARAM1, NOXRED1, PIK3AP1, ITPRIPL1, PNPLA1, CFAP91, PLPPR5, KIAA1614, SPRYD7, KIAA0825, MTCO2P15,
RASGRF2, PCDHA11, CSPP1, PCDHA9, COBL, ZBTB43, PRR4, SNHG33, ARMC8, ZNF727, CFAP65, CLHC1, FARP2, CERKL, ARHGEF33, PPP1CC, ICA1L, NPHP1, RAP1GDS1, LRRC8B, SENP2, EGFLAM, RP11-213G2.3, CCNL2P1, AC008074.5,
RP11-262H14.5, NDUFAF6, RP11-367H5.8, ZRANB1, ZBTB34, FMO8P, RD3, SEC22A, JMY, SNTG2, ZNG1C, PPM1A, MARCHF1, RSPH4A, RPS6KL1, DIS3, PCDHA5, TTLL11, THAP9, NAA35, PCDHA13, SAMD15, SLC8A1, KDM7A, FAM89A,
TCF24, CCSAP, ZNF514, FNBP1P1, KCNA3, YIPF4, CKMT1A, NUP58, LMO3, UBR3, ZFAT, SLC36A4, MYNN, MTATP6P15, DCAF4L1, GPR148, CCDC181, MTX3, VWC2L, BEND4, CCDC146, UFL1, PPP1R9A, APIP, SMU1,
ZNF34, RAPGEF4, GPHN, TRAJ7, ZDBF2, ZUP1, SETDB2, PCDHA8, BDP1, PCDHA10, RNF170, RADIL, MIA3, LIN54, TBC1D23, ARIH2OS, ZNF441, PGA5, ANKRD45, ANGEL2, CEP44, RP11-33B1.1, STX3, DICER1, ZNF876P,
LRCH1, FBXL13, DMXL2, AK7, ZMYM6, AC005229.5, CAMKV, TRAJ11, LYG2, RP11-467D10.2, TTC32, ZNF107, ZNF124, LIN28B, SVOP, ZNF721, DOCK8, LZTS1, ARL5A, MSH2, CASP8AP2, RP5-994D16.11, TUBA5P, BRD10, TRIM23
